GO term: negative regulation of transcription initiation by RNA polymerase II
Species: Mus musculus
Database: Gene Ontology annotations
Description: Any process that decreases the rate, frequency or extent of a process involved in starting transcription from an RNA polymerase II promoter.
Identifier: GO:0060633
Synonyms: negative regulation of transcription initiation from RNA polymerase II promoter
Parent terms: is a negative regulation of transcription by RNA polymerase II; is a regulation of transcription initiation by RNA polymerase II; is a negative regulation of DNA-templated transcription initiation
Regulates: negatively regulates transcription initiation at RNA polymerase II promoter
Child terms with annotated genes: negative regulation of RNA polymerase II transcription preinitiation complex assembly (2)
Aspect: biological process
Evidence codes: IBA biological aspect of ancestor; IEA electronic annotation; ISO sequence orthology; ISS sequence or structural similarity

Genes annotated directly (6):
- Ctnnbip1 (catenin beta interacting protein 1): involved in, IEA; ISO; ISS (part of negative regulation of canonical Wnt signaling pathway) PMID:11751639
- Myc (Myc proto-oncogene, bHLH transcription factor): involved in, ISO
- Sumo1 (small ubiquitin-like modifier 1): involved in, ISO
- Hey2 (hairy/enhancer-of-split related with YRPW motif 2): involved in, IEA; ISO
- Zfp451 (zinc finger protein 451): involved in, ISS; IBA; IEA; ISO
- Zfp473 (zinc finger protein 473): involved in, ISO

Further genes annotated to more specific terms (2):
Hmgb1 Thra
